Gene set: Human adenovirus 50 DNA polymerase (gene: E2B)
Species: Homo sapiens
Database: Enrichr library Virus-Host PPI P-HIPSTer 2020
Set type: human proteins that interact, or are predicted to interact, with a virus or viral protein
Resource: http://phipster.org/

Genes (11):
UBC, YWHAZ, NME6, VCAM1, NME8, CDK2, NME7, GRB2, PHKG2, PKM, SUMO2
